Organism: Homo sapiens
Source: miEAA, miRTarBase mature

microRNAs (39):
hsa-miR-1228-5p, hsa-miR-1233-5p, hsa-miR-140-3p, hsa-miR-204-5p, hsa-miR-211-5p, hsa-miR-296-3p, hsa-miR-30c-1-3p, hsa-miR-30c-2-3p, hsa-miR-3938, hsa-miR-4268, hsa-miR-4318, hsa-miR-4448, hsa-miR-4645-3p, hsa-miR-4683, hsa-miR-4738-3p, hsa-miR-4755-5p, hsa-miR-4756-3p, hsa-miR-4767, hsa-miR-5006-3p, hsa-miR-541-3p, hsa-miR-548g-3p, hsa-miR-577, hsa-miR-595, hsa-miR-623, hsa-miR-654-5p,
hsa-miR-6717-5p, hsa-miR-6731-5p, hsa-miR-6769a-5p, hsa-miR-6769b-5p, hsa-miR-6772-3p, hsa-miR-6778-5p, hsa-miR-6788-5p, hsa-miR-6832-3p, hsa-miR-6841-3p, hsa-miR-6878-5p, hsa-miR-7-5p, hsa-miR-8085, hsa-miR-92a-2-5p, hsa-miR-92a-3p

microRNA set: ZBTB22
